EIF4A3 (Homo sapiens): relations recorded in curated interaction databases

EIF4A3 interacts with AAR2 (BioGRID) [PMID 28515276]; AARS1 (BioGRID) [PMID 22863883]; AARSD1 (BioGRID) [PMID 33961781]; ABCE1 (BioGRID) [PMID 25659154]; ACADVL (IntAct) [PMID 18337751]; ACE2 (BioGRID) [PMID 36057605]; ACIN1 (IntAct/BioGRID) [PMID 23084401]; ACO2 (BioGRID) [PMID 27684187]; ACTB (BioGRID) [PMID 23084401]; ACTC1 (BioGRID) [PMID 23084401]; ADSS2 (BioGRID) [PMID 27684187]; AGO1 (IntAct/BioGRID) [PMID 17932509]; AGO2 (IntAct) [PMID 20395958]; AGR2 (BioGRID) [PMID 30575818]; AHCY (IntAct) [PMID 28877994]; AKAP17A (BioGRID) [PMID 29395067]; ALB (IntAct) [PMID 18337751]; ALYREF (IntAct/BioGRID) [PMID 14730019, 23084401, 35831314]; ANKHD1 (BioGRID) [PMID 34133714]; ANKRD55 (BioGRID) [PMID 31620119]; ANLN (BioGRID) [PMID 31586073]; ANP32A (BioGRID) [PMID 22863883]; API5 (BioGRID) [PMID 27684187]; AQR (IntAct/BioGRID) [PMID 23084401, 28502770, 29395067]; ATF1 (BioGRID) [PMID 29884807, 35271311].
EIF4A3 interacts with ATP6V1A (BioGRID) [PMID 26344197]; BAG1 (BioGRID) [PMID 34428256]; BCAS2 (IntAct/BioGRID) [PMID 23084401, 28502770]; BCLAF1 (IntAct) [PMID 23084401]; BGLT3 (BioGRID) [PMID 32347575]; BIRC3 (BioGRID) [PMID 30948266]; BLM (BioGRID) [PMID 23084401]; BMI1 (IntAct/BioGRID) [PMID 24457600, 34316702]; BMP4 (BioGRID) [PMID 27684187]; BMS1 (BioGRID) [PMID 29395067]; BOLA2 (BioGRID) [PMID 23084401]; BOLA2B (BioGRID) [PMID 23084401]; BRD4 (BioGRID) [PMID 31239290, 32416067]; BTAF1 (BioGRID) [PMID 29395067]; BTRC (BioGRID) [PMID 36199071]; BUD31 (IntAct) [PMID 28502770]; C19orf47 (BioGRID) [PMID 29395067]; CACTIN (BioGRID) [PMID 29395067]; CAND1 (IntAct/BioGRID) [PMID 21145461]; CAPZA1 (BioGRID) [PMID 23084401]; CAPZB (BioGRID) [PMID 23084401]; CARD9 (IntAct/BioGRID) [PMID 32296183]; CASC3 (BIND/IntAct/DIP/BioGRID/HPRD) [PMID 14973490, 16170325, 16209946, 16601204, 16923391, 16931718 and 13 more]; CCAR2 (BioGRID) [PMID 29395067]; CCDC174 (IntAct/BioGRID/HPRD) [PMID 16189514, 29395067, 32296183, 35271311].
EIF4A3 interacts with CCDC9 (IntAct/BioGRID) [PMID 23084401, 33961781]; CCNF (BioGRID) [PMID 33729478, 36114006]; CCP110 (IntAct) [PMID 35709258]; CCT6A (BioGRID) [PMID 35271311]; CDC40 (IntAct/BioGRID) [PMID 23084401, 28502770]; CDC5L (IntAct/BioGRID) [PMID 20467437, 22939629, 23084401, 28502770]; CDCA7L (IntAct/BioGRID) [PMID 25416956]; CDK1 (IntAct) [PMID 18337751]; CDK2 (BioGRID) [PMID 21319273]; CEP135 (IntAct) [PMID 35709258]; CEP63 (IntAct) [PMID 35709258]; CFTR (IntAct) [PMID 31324722, 36012204]; CHD3 (BioGRID) [PMID 28977666]; CHD4 (BioGRID) [PMID 28977666]; CHMP4C (BioGRID) [PMID 31586073]; CHTOP (IntAct/BioGRID) [PMID 23084401]; CIT (BioGRID) [PMID 31586073]; CKM (BioGRID) [PMID 26344197]; CLEC14A (BioGRID) [PMID 23979707]; CLNS1A (BioGRID) [PMID 23084401]; CMTR1 (BioGRID) [PMID 30320910]; CNKSR3 (IntAct/BioGRID) [PMID 32296183]; COQ2 (IntAct/BioGRID) [PMID 29128334]; COX15 (IntAct/BioGRID) [PMID 29128334]; CPSF6 (BioGRID) [PMID 29395067, 35271311].
EIF4A3 interacts with CRNKL1 (IntAct/BioGRID) [PMID 23084401, 28502770]; CTNNB1 (BioGRID) [PMID 27684187]; CTNND1 (BioGRID) [PMID 34133714]; CTTN (IntAct) [PMID 28877994]; CUL1 (IntAct/BioGRID) [PMID 21145461]; CUL3 (IntAct/BioGRID) [PMID 21145461, 35563538]; CUL7 (BioGRID) [PMID 24711643]; CUL9 (BioGRID) [PMID 33705438]; CWC15 (IntAct/BioGRID) [PMID 23084401, 28502770]; CWC22 (IntAct/DIP/BioGRID) [PMID 22365833, 22961380, 23084401, 23236153, 24218557, 26264872 and 3 more]; CWC27 (BioGRID) [PMID 29395067]; DACH1 (BioGRID) [PMID 29395067]; DAP3 (BioGRID) [PMID 29395067]; DDIT4L (IntAct/BioGRID) [PMID 32296183]; DDRGK1 (BioGRID) [PMID 32807901]; DDX17 (IntAct/BioGRID) [PMID 23084401]; DDX21 (BioGRID) [PMID 35271311]; DDX39A (IntAct) [PMID 23084401]; DDX39B (IntAct/BioGRID) [PMID 23084401, 27684187, 35831314]; DDX3X (IntAct/BioGRID) [PMID 23084401]; DDX41 (IntAct/BioGRID) [PMID 25920683, 29395067]; DDX5 (BioGRID) [PMID 22939629, 26344197]; DDX56 (IntAct/BioGRID) [PMID 32296183]; DENR (IntAct) [PMID 18337751]; DHX15 (IntAct/BioGRID) [PMID 23084401].
EIF4A3 interacts with DHX8 (IntAct) [PMID 28502770]; DISC1 (IntAct/BioGRID) [PMID 32296183]; DLD (IntAct/BioGRID) [PMID 29128334]; DLST (IntAct/BioGRID) [PMID 29128334]; DNM1L (IntAct/BioGRID) [PMID 29128334]; DOCK4 (BioGRID) [PMID 23084401]; DRG2 (IntAct/BioGRID) [PMID 32296183]; EDA (BioGRID) [PMID 26186194]; EED (BioGRID) [PMID 24457600]; EEF1A1 (BioGRID) [PMID 23084401]; EEF2 (IntAct) [PMID 20371770]; EEF2K (IntAct/BioGRID) [PMID 18337751]; EFTUD2 (IntAct/BioGRID) [PMID 23084401, 28502770, 28515276]; EHMT2 (IntAct/BioGRID) [PMID 32296183]; EIF3B (BioGRID) [PMID 35831314]; EIF4A1 (IntAct/BioGRID) [PMID 28514442, 33961781]; EIF4A2 (BioGRID) [PMID 26344197]; EIF4B (IntAct/BioGRID) [PMID 23084401, 30021884]; EIF4G1 (IntAct) [PMID 15361857]; EMC4 (BioGRID) [PMID 27342126]; EPB41L3 (BioGRID) [PMID 23084401]; ERCC6 (BioGRID) [PMID 31722399]; ERH (IntAct/BioGRID) [PMID 23084401]; ESF1 (BioGRID) [PMID 29395067]; ESR1 (BioGRID) [PMID 20348541].
EIF4A3 interacts with ESR2 (BioGRID) [PMID 29509190]; EZH2 (BioGRID) [PMID 36517590]; FANCD2 (BioGRID) [PMID 31180492]; FASN (BioGRID) [PMID 23084401]; FBL (BioGRID) [PMID 23084401]; FBXO6 (BioGRID) [PMID 22268729]; FLII (BioGRID) [PMID 29395067]; FMR1 (IntAct/BioGRID) [PMID 23084401]; FN1 (BioGRID) [PMID 19738201]; FNDC3A (BioGRID) [PMID 32963011]; FUS (BioGRID) [PMID 29884807, 35271311]; FYTTD1 (IntAct/BioGRID) [PMID 23084401]; FZR1 (BioGRID) [PMID 33306668]; GCFC2 (BioGRID) [PMID 29395067]; GNL3 (BioGRID) [PMID 22939629]; GPATCH8 (BioGRID) [PMID 29395067]; GRB2 (IntAct) [PMID 12577067]; GRK5 (BioGRID) [PMID 22952844]; H1-2 (IntAct) [PMID 23084401]; H2AC1 (IntAct/BioGRID) [PMID 23084401]; H2AC7 (IntAct/BioGRID) [PMID 23084401]; H2BC10 (IntAct/BioGRID) [PMID 23084401]; H2BC3 (BioGRID) [PMID 27248496]; H2BC4 (IntAct/BioGRID) [PMID 23084401]; H2BC6 (IntAct/BioGRID) [PMID 23084401].
EIF4A3 interacts with H2BC7 (IntAct/BioGRID) [PMID 23084401]; H2BC8 (IntAct/BioGRID) [PMID 23084401]; H3-4 (IntAct/BioGRID) [PMID 23084401]; H4C1 (IntAct/BioGRID) [PMID 23084401, 27248496, 30804502]; H4C11 (IntAct/BioGRID) [PMID 23084401, 27248496, 30804502]; H4C12 (IntAct/BioGRID) [PMID 23084401, 27248496, 30804502]; H4C13 (IntAct/BioGRID) [PMID 23084401, 27248496, 30804502]; H4C14 (IntAct/BioGRID) [PMID 23084401, 27248496, 30804502]; H4C15 (IntAct/BioGRID) [PMID 23084401, 27248496, 30804502]; H4C16 (IntAct/BioGRID) [PMID 23084401, 27248496, 30804502]; H4C2 (IntAct/BioGRID) [PMID 23084401, 27248496, 30804502]; H4C3 (IntAct/BioGRID) [PMID 23084401, 27248496, 30804502]; H4C4 (IntAct/BioGRID) [PMID 23084401, 27248496, 30804502]; H4C5 (IntAct/BioGRID) [PMID 23084401, 27248496, 30804502]; H4C6 (IntAct/BioGRID) [PMID 23084401, 27248496, 30804502]; H4C8 (IntAct/BioGRID) [PMID 23084401, 27248496, 30804502]; H4C9 (IntAct/BioGRID) [PMID 23084401, 27248496, 30804502]; HAUS1 (BioGRID) [PMID 23443559]; HBB (BioGRID) [PMID 21145460]; HDAC5 (BioGRID) [PMID 21081666]; HERC2 (BioGRID) [PMID 29511261]; HEXIM1 (BioGRID) [PMID 29845934]; HMGB1 (IntAct/BioGRID) [PMID 29721183]; HNF1B (BioGRID) [PMID 27684187]; HNRNPA0 (BioGRID) [PMID 22939629].
EIF4A3 interacts with HNRNPA1 (IntAct/DIP/BioGRID) [PMID 14730019, 23084401, 23085716, 25324306]; HNRNPC (IntAct/BioGRID) [PMID 14730019, 23084401]; HNRNPF (IntAct/BioGRID) [PMID 23084401]; HNRNPH1 (IntAct/BioGRID) [PMID 23084401]; HNRNPH2 (IntAct/BioGRID) [PMID 23084401]; HNRNPK (BioGRID) [PMID 23084401]; HNRNPL (BioGRID) [PMID 23084401, 35271311]; HNRNPM (IntAct/BioGRID) [PMID 23084401]; HNRNPR (BioGRID) [PMID 22939629]; HNRNPU (BioGRID) [PMID 22939629, 23084401]; HNRNPUL1 (BioGRID) [PMID 29395067]; HSD17B10 (IntAct/BioGRID) [PMID 29128334]; HSPA1A (BioGRID) [PMID 23084401]; HSPA1B (BioGRID) [PMID 23084401]; HSPA7 (BioGRID) [PMID 23084401]; HSPA8 (BioGRID) [PMID 23084401]; HSPA9 (BioGRID) [PMID 23084401]; HTR6 (IntAct/BioGRID) [PMID 28298427]; HTRA3 (IntAct) [PMID 29477555]; HTRA4 (IntAct/BioGRID) [PMID 31470122]; HUWE1 (BioGRID) [PMID 25147182]; IGF1R (BioGRID) [PMID 27684187]; IK (BioGRID) [PMID 29395067]; IL18 (BioGRID) [PMID 35831314]; ILF2 (IntAct/BioGRID) [PMID 22939629, 23084401].
EIF4A3 interacts with ILF3 (IntAct/BioGRID) [PMID 23084401, 35831314]; INTS1 (BioGRID) [PMID 29395067]; IPO11 (BioGRID) [PMID 22863883]; IQGAP1 (BioGRID) [PMID 27684187]; ITGA4 (BioGRID) [PMID 22623428]; JAK1 (BioGRID) [PMID 23084401]; JUN (IntAct) [PMID 25609649]; KIF14 (BioGRID) [PMID 31586073]; KIF20A (BioGRID) [PMID 31586073]; KIF23 (BioGRID) [PMID 31586073]; KRT1 (IntAct/BioGRID) [PMID 23084401]; KRT10 (BioGRID) [PMID 23084401]; KRT14 (IntAct/BioGRID) [PMID 23084401]; KRT16 (IntAct/BioGRID) [PMID 23084401]; KRT19 (BioGRID) [PMID 23084401]; KRT2 (BioGRID) [PMID 23084401]; KRT5 (BioGRID) [PMID 23084401]; KRT6B (BioGRID) [PMID 23084401]; KRT71 (BioGRID) [PMID 23084401]; KRT75 (BioGRID) [PMID 23084401]; KRT9 (IntAct/BioGRID) [PMID 23084401]; L1TD1 (IntAct) [PMID 25702638]; LARP7 (IntAct/BioGRID) [PMID 18281698, 26725010]; LBR (BioGRID) [PMID 22939629]; LGALS9 (BioGRID) [PMID 31995728].
EIF4A3 interacts with LIN28B (BioGRID) [PMID 24778252]; LNX1 (IntAct/BioGRID) [PMID 32296183]; LRRK2 (IntAct) [PMID 31046837]; LUZP4 (BioGRID) [PMID 25662211]; LZTR1 (IntAct/BioGRID) [PMID 28514442, 33961781]; MAD2L2 (BioGRID) [PMID 29395067]; MAGOH (IntAct/DIP/BioGRID/HPRD) [PMID 14730019, 14973490, 16170325, 16209946, 16601204, 16923391 and 9 more]; MAGOH2P (BioGRID) [PMID 23084401]; MAGOHB (IntAct/BioGRID) [PMID 23084401, 28502770, 35831314]; MAP1B (BioGRID) [PMID 23084401]; MAP1LC3B (BioGRID) [PMID 33545068]; MAPRE1 (BioGRID) [PMID 35271311]; MASTL (BioGRID) [PMID 29395067]; MATR3 (IntAct/BioGRID) [PMID 23084401]; MDC1 (BioGRID) [PMID 33961781]; MEOX1 (IntAct/BioGRID) [PMID 32296183]; MEOX2 (BioGRID) [PMID 32296183]; METAP2 (IntAct) [PMID 18337751]; METTL3 (BioGRID) [PMID 29395067]; MFAP1 (BioGRID) [PMID 29395067]; MOB2 (BioGRID) [PMID 23084401]; MTREX (BioGRID) [PMID 26344197]; MYBL2 (BioGRID) [PMID 29395067]; MYC (BioGRID) [PMID 29467282, 35013218, 36424410]; MYCN (BioGRID) [PMID 35013218].
EIF4A3 interacts with MYH10 (BioGRID) [PMID 23084401]; MYH9 (BioGRID) [PMID 23084401]; NAPA (IntAct) [PMID 28877994]; NAPG (IntAct) [PMID 28877994]; NCBP1 (IntAct/BioGRID) [PMID 20395958, 32960270, 35831314]; NCBP2 (IntAct/BioGRID) [PMID 26382858, 32960270, 35831314]; NCBP3 (IntAct) [PMID 26382858, 32960270]; NDN (IntAct/BioGRID) [PMID 32529326]; NIF3L1 (IntAct/BioGRID) [PMID 32296183]; NKAPD1 (IntAct/BioGRID) [PMID 28514442, 33961781]; NLRP7 (BioGRID) [PMID 33838681]; NOL10 (BioGRID) [PMID 29395067]; NOM1 (IntAct/BioGRID) [PMID 21576267, 29395067, 35271311]; NOP14 (BioGRID) [PMID 29395067]; NPLOC4 (BioGRID) [PMID 22863883]; NR2C2 (BioGRID) [PMID 30463901]; NR5A1 (BioGRID) [PMID 17190602]; NTRK1 (BioGRID) [PMID 25921289]; NUP62 (BioGRID) [PMID 22939629]; NUPR1 (BioGRID) [PMID 32780723]; NXF1 (IntAct/BioGRID) [PMID 14730019]; OBSL1 (BioGRID) [PMID 24711643]; OTUB1 (BioGRID) [PMID 18954305]; OTUB2 (BioGRID) [PMID 30662561]; PA2G4 (IntAct) [PMID 18337751].
EIF4A3 interacts with PABPC1 (IntAct) [PMID 23084401]; PARK7 (IntAct) [PMID 29675578]; PARN (BioGRID) [PMID 29395067]; PAX4 (BioGRID) [PMID 32296183]; PCF11 (BioGRID) [PMID 29395067]; PDCD4 (IntAct/BioGRID) [PMID 25416956, 29395067, 32296183]; PDLIM5 (BioGRID) [PMID 22863883]; PFKFB3 (BioGRID) [PMID 23084401]; PGAM5 (IntAct/BioGRID) [PMID 23084401]; PHB1 (BioGRID) [PMID 27025967]; PHGDH (IntAct) [PMID 28877994]; PICK1 (IntAct/BioGRID) [PMID 32296183]; PIH1D1 (BioGRID) [PMID 28515276]; PINK1 (BioGRID) [PMID 31300519]; PKM (BioGRID) [PMID 22863883]; PLEKHA4 (BioGRID) [PMID 31091453]; PLEKHA7 (IntAct) [PMID 28877994]; PLIN3 (BioGRID) [PMID 22863883]; PLRG1 (IntAct/BioGRID) [PMID 23084401, 28502770]; PNN (IntAct/BioGRID) [PMID 23084401, 28514442, 33961781]; POC5 (IntAct) [PMID 35709258]; POLDIP3 (IntAct/BioGRID) [PMID 18423201, 23084401, 29395067]; POLR2E (IntAct) [PMID 20371770]; POLR2G (IntAct/BioGRID) [PMID 32296183]; POTEJ (BioGRID) [PMID 23084401].
EIF4A3 interacts with PPIA (BioGRID) [PMID 25678563]; PPIE (IntAct/BioGRID) [PMID 23084401, 27684187]; PPIL1 (IntAct) [PMID 28502770]; PPM1B (BioGRID) [PMID 23084401]; PPP1CC (BioGRID) [PMID 30344098]; PPP6R3 (BioGRID) [PMID 26344197]; PRC1 (BioGRID) [PMID 31586073]; PRDX1 (BioGRID) [PMID 23084401]; PRKN (BioGRID) [PMID 35256949, 35509820]; PRKRIP1 (IntAct) [PMID 28502770]; PRMT1 (IntAct/BioGRID) [PMID 23084401, 34728620]; PRMT5 (IntAct/BioGRID) [PMID 23084401, 32296183]; PRP4K (IntAct/BioGRID) [PMID 23084401, 35271311]; PRPF19 (IntAct/BioGRID) [PMID 22961380, 23084401, 28502770]; PRPF3 (BioGRID) [PMID 22939629]; PRPF38A (BioGRID) [PMID 29395067]; PRPF40A (BioGRID) [PMID 22939629]; PRPF6 (BioGRID) [PMID 22939629]; PRPF8 (IntAct/BioGRID) [PMID 23084401, 28502770, 28515276]; PSIP1 (BioGRID) [PMID 22939629]; PSMA1 (IntAct/BioGRID) [PMID 32296183]; PSPC1 (BioGRID) [PMID 35271311]; PTBP3 (BioGRID) [PMID 29395067]; PTGES3L-AARSD1 (BioGRID) [PMID 33961781]; PYM1 (IntAct/DIP/BioGRID) [PMID 19478851, 23084401, 35831314].
EIF4A3 interacts with RAD23B (BioGRID) [PMID 22863883]; RALY (IntAct) [PMID 23084401]; RAN (BioGRID) [PMID 23084401]; RB1CC1 (BioGRID) [PMID 34226595]; RBBP6 (BioGRID) [PMID 32460013]; RBM10 (BioGRID) [PMID 23084401]; RBM14 (BioGRID) [PMID 35271311]; RBM20 (BioGRID) [PMID 29395067]; RBM22 (IntAct/BioGRID) [PMID 23084401, 28502770]; RBM26 (BioGRID) [PMID 29395067]; RBM33 (BioGRID) [PMID 29395067, 35271311]; RBM39 (IntAct/BioGRID) [PMID 23084401, 28302793, 35271311]; RBM45 (IntAct/BioGRID) [PMID 26979993]; RBM8A (IntAct/DIP/BioGRID/HPRD) [PMID 14730019, 16170325, 16209946, 16601204, 16923391, 16931718 and 13 more]; RBMX (BioGRID) [PMID 22939629, 23084401]; RC3H2 (BioGRID) [PMID 30209976]; RECQL4 (BioGRID) [PMID 29229926]; REL (IntAct/BioGRID) [PMID 32296183]; REST (BioGRID) [PMID 23084401]; RHOA (IntAct/BioGRID) [PMID 31980649]; RHOT2 (BioGRID) [PMID 22939629]; RIOK1 (BioGRID) [PMID 23084401]; RNF2 (BioGRID) [PMID 24457600]; RNPS1 (IntAct/BioGRID) [PMID 22939629, 23084401, 35831314]; RPL10 (IntAct/BioGRID) [PMID 23084401].
EIF4A3 interacts with RPL13 (IntAct/BioGRID) [PMID 23084401]; RPL13A (IntAct/BioGRID) [PMID 23084401]; RPL15 (BioGRID) [PMID 23084401]; RPL17 (IntAct/BioGRID) [PMID 23084401]; RPL18 (IntAct/BioGRID) [PMID 23084401]; RPL19 (IntAct/BioGRID) [PMID 23084401]; RPL21 (BioGRID) [PMID 23084401]; RPL24 (IntAct/BioGRID) [PMID 23084401]; RPL26 (BioGRID) [PMID 23084401]; RPL27A (BioGRID) [PMID 23084401]; RPL28 (IntAct/BioGRID) [PMID 23084401]; RPL3 (IntAct/BioGRID) [PMID 23084401]; RPL31 (BioGRID) [PMID 22939629]; RPL37A (BioGRID) [PMID 22939629]; RPL4 (IntAct/BioGRID) [PMID 23084401]; RPL6 (IntAct/BioGRID) [PMID 23084401]; RPL7 (IntAct/BioGRID) [PMID 23084401]; RPL7A (IntAct/BioGRID) [PMID 23084401]; RPL8 (IntAct/BioGRID) [PMID 23084401]; RPN1 (IntAct) [PMID 28877994]; RPRD1B (IntAct) [PMID 28877994]; RPS11 (BioGRID) [PMID 22939629, 23084401]; RPS16 (BioGRID) [PMID 35271311]; RPS2 (BioGRID) [PMID 23084401]; RPS24 (IntAct/BioGRID) [PMID 22939629, 23084401].
EIF4A3 interacts with RPS3 (IntAct) [PMID 23084401]; RPS6 (IntAct/BioGRID) [PMID 23084401]; RPS8 (IntAct/BioGRID) [PMID 23084401]; RPS9 (IntAct/BioGRID) [PMID 23084401]; RPSA (IntAct) [PMID 28877994]; RRBP1 (IntAct) [PMID 28877994]; RRP1B (IntAct) [PMID 20926688]; RRS1 (BioGRID) [PMID 26344197]; RSPRY1 (IntAct) [PMID 28877994]; RUVBL1 (IntAct) [PMID 20371770]; RUVBL2 (IntAct) [PMID 20371770]; RYBP (IntAct) [PMID 34316702]; S100A9 (BioGRID) [PMID 22939629]; SAFB (IntAct) [PMID 28877994]; SAP18 (IntAct/BioGRID) [PMID 23084401, 29395067, 35831314]; SARNP (IntAct/BioGRID) [PMID 28514442]; SART1 (BioGRID) [PMID 22939629]; SCAF1 (IntAct) [PMID 23084401]; SCYL2 (BioGRID) [PMID 23084401]; SDC4 (IntAct) [PMID 28877994]; SDHA (IntAct/BioGRID) [PMID 29128334]; SEC13 (IntAct) [PMID 28877994]; SEC23A (IntAct/BioGRID) [PMID 28877994, 33961781]; SEC23B (IntAct/BioGRID) [PMID 28877994, 33961781]; SEC24C (IntAct) [PMID 28877994].
EIF4A3 interacts with SEH1L (IntAct) [PMID 28877994]; SEMA7A (IntAct) [PMID 28877994]; SEPHS1 (IntAct) [PMID 28877994]; SEPTIN2 (IntAct) [PMID 28877994]; SEPTIN7 (IntAct) [PMID 28877994]; SERPINH1 (IntAct) [PMID 28877994]; SET (IntAct) [PMID 28877994]; SETD1A (IntAct) [PMID 28877994]; SF1 (IntAct) [PMID 28877994]; SF3A1 (IntAct/BioGRID) [PMID 23084401, 35271311]; SF3A2 (BioGRID) [PMID 35271311]; SF3B1 (IntAct/BioGRID) [PMID 23084401, 35271311]; SF3B2 (IntAct/BioGRID) [PMID 23084401]; SF3B3 (IntAct/BioGRID) [PMID 23084401]; SFPQ (IntAct) [PMID 28877994]; SGF29 (IntAct) [PMID 28877994]; SGTA (IntAct) [PMID 28877994]; SH2D3C (IntAct/BioGRID) [PMID 31980649]; SH3GL1 (IntAct) [PMID 28877994]; SH3KBP1 (IntAct) [PMID 28877994]; SHKBP1 (IntAct) [PMID 28877994]; SIPA1L3 (IntAct) [PMID 28877994]; SLBP (IntAct) [PMID 28877994]; SLC25A5 (BioGRID) [PMID 23084401]; SLU7 (IntAct/BioGRID) [PMID 28502770, 29395067].
EIF4A3 interacts with SMAD4 (BioGRID) [PMID 17190602]; SMARCA5 (BioGRID) [PMID 22939629]; SMARCB1 (BioGRID) [PMID 22939629]; SMG1 (IntAct/BioGRID) [PMID 16452507, 19417104, 20371770, 35831314]; SMG6 (BioGRID) [PMID 35831314]; SMG8 (IntAct) [PMID 20371770]; SMG9 (IntAct) [PMID 20371770]; SMN1 (IntAct) [PMID 28877994]; SMN2 (IntAct) [PMID 28877994]; SMTN (IntAct) [PMID 28877994]; SNIP1 (IntAct/BioGRID) [PMID 26186194, 28514442, 30404004, 33961781]; SNRNP200 (IntAct/BioGRID) [PMID 23084401, 28502770]; SNRNP40 (IntAct/BioGRID) [PMID 23084401, 28502770]; SNRNP70 (IntAct/BioGRID) [PMID 23084401, 28877994, 29802200]; SNRPA (BioGRID) [PMID 35271311]; SNRPA1 (IntAct) [PMID 28502770]; SNRPB (IntAct/BioGRID) [PMID 23084401, 28502770, 35271311]; SNRPB2 (IntAct/BioGRID) [PMID 22939629, 28502770, 35271311]; SNRPC (BioGRID) [PMID 35271311]; SNRPD1 (IntAct/BioGRID) [PMID 23084401, 28502770]; SNRPD2 (IntAct/BioGRID) [PMID 23084401, 28502770]; SNRPD3 (IntAct/BioGRID) [PMID 23084401, 28502770]; SNRPE (IntAct) [PMID 28502770]; SNRPF (IntAct/BioGRID) [PMID 28502770, 35271311]; SNRPG (IntAct) [PMID 28502770].
EIF4A3 interacts with SNW1 (IntAct/BioGRID) [PMID 20467437, 23084401, 28502770, 28877994]; SNX12 (BioGRID) [PMID 33961781]; SNX3 (BioGRID) [PMID 33961781]; SNX9 (IntAct) [PMID 28877994]; SOD1 (IntAct/BioGRID) [PMID 29128334]; SON (IntAct/BioGRID) [PMID 23084401]; SORBS1 (IntAct) [PMID 28877994]; SORBS2 (IntAct) [PMID 28877994]; SOX2 (BioGRID) [PMID 34732716]; SPIN1 (BioGRID) [PMID 23084401]; SPIN2A (BioGRID) [PMID 23084401]; SPINT1 (IntAct) [PMID 28877994]; SPTAN1 (IntAct/BioGRID) [PMID 23084401, 28877994]; SPTBN1 (IntAct/BioGRID) [PMID 23084401, 28877994]; SQSTM1 (IntAct) [PMID 28877994]; SRC (IntAct) [PMID 28877994]; SRP14 (BioGRID) [PMID 22863883]; SRP19 (BioGRID) [PMID 22939629]; SRP9 (BioGRID) [PMID 35271311]; SRPK1 (IntAct/BioGRID) [PMID 23602568]; SRPK2 (IntAct/BioGRID) [PMID 23602568]; SRRM1 (IntAct/BioGRID) [PMID 16159877, 23084401, 35831314]; SRRM2 (IntAct/BioGRID) [PMID 16159877, 22939629, 23084401, 28502770, 28877994]; SRRT (IntAct/BioGRID) [PMID 28877994, 35831314]; SRSF1 (IntAct/DIP/BioGRID) [PMID 22939629, 23084401, 23085716, 29395067, 35831314].
EIF4A3 interacts with SRSF10 (IntAct/BioGRID) [PMID 22939629, 23084401]; SRSF12 (IntAct) [PMID 23084401]; SRSF2 (IntAct/BioGRID) [PMID 23084401]; SRSF3 (IntAct/BioGRID) [PMID 22939629, 23084401, 33961781]; SRSF4 (IntAct/BioGRID) [PMID 23084401]; SRSF5 (BioGRID) [PMID 22939629, 23084401]; SRSF6 (IntAct/BioGRID) [PMID 23084401]; SRSF7 (IntAct/DIP/BioGRID) [PMID 23084401, 23085716]; SRSF8 (IntAct) [PMID 23084401]; SRSF9 (IntAct/BioGRID) [PMID 23084401, 29395067]; SSR1 (IntAct) [PMID 28877994]; SSRP1 (BioGRID) [PMID 35271311]; STAU1 (BioGRID) [PMID 23125841, 30948266]; STIP1 (BioGRID) [PMID 33239621]; STK25 (BioGRID) [PMID 26344197]; STK38 (BioGRID) [PMID 23084401]; STK38L (BioGRID) [PMID 23084401]; STOML2 (IntAct) [PMID 28877994]; STON2 (IntAct) [PMID 28877994]; SUGP1 (BioGRID) [PMID 29395067]; SUPT5H (BioGRID) [PMID 35271311]; SUZ12 (BioGRID) [PMID 24457600]; SYF2 (IntAct) [PMID 28502770]; TBX3 (BioGRID) [PMID 27684187]; TCEA2 (BioGRID) [PMID 17643375].
EIF4A3 interacts with TCF20 (BioGRID) [PMID 29395067]; TDRD3 (BioGRID) [PMID 29395067]; TFRC (IntAct/BioGRID) [PMID 30021884]; TGFB1 (BioGRID) [PMID 27684187]; THOC1 (IntAct/BioGRID) [PMID 26496610]; THOC2 (IntAct/BioGRID) [PMID 26496610]; THOC5 (IntAct/BioGRID) [PMID 26496610]; THOC7 (IntAct/BioGRID) [PMID 26496610]; THRAP3 (IntAct/BioGRID) [PMID 20123736, 23084401, 35831314]; TIPRL (BioGRID) [PMID 26344197]; TMPO (BioGRID) [PMID 28902428]; TNIP2 (BioGRID) [PMID 27609421]; TOP1 (BioGRID) [PMID 35271311]; TPM1 (BioGRID) [PMID 35831314]; TPT1 (BioGRID) [PMID 35831314]; TRA2A (IntAct/BioGRID) [PMID 23084401]; TRA2B (IntAct/BioGRID) [PMID 23084401, 29395067]; TRIM24 (BioGRID) [PMID 35803934]; TRIM27 (IntAct/BioGRID) [PMID 32296183]; TRIM28 (BioGRID) [PMID 29955894]; TRIM31 (BioGRID) [PMID 34650049]; TRIM67 (BioGRID) [PMID 36215168]; TSN (BioGRID) [PMID 23084401]; TTI1 (IntAct) [PMID 20371770]; U2AF2 (BioGRID) [PMID 26641092].
EIF4A3 interacts with UBA6 (IntAct/BioGRID) [PMID 26496610]; UBE2A (BioGRID) [PMID 28031328]; UBE2O (BioGRID) [PMID 36273042]; UBR5 (BioGRID) [PMID 31365120]; UCHL3 (BioGRID) [PMID 30559450]; UFL1 (BioGRID) [PMID 32807901]; UNC45A (BioGRID) [PMID 35831314]; UPF1 (IntAct/DIP/BioGRID/HPRD) [PMID 16452507, 18066079, 18423202, 19417104, 20371770, 21145460 and 3 more]; UPF2 (IntAct/DIP/BioGRID) [PMID 18066079, 20371770, 20479275, 22522823, 35271311, 35831314]; UPF3A (IntAct) [PMID 16601204]; UPF3B (IntAct/DIP/BioGRID) [PMID 15361857, 16209946, 16601204, 18066079, 19410547, 19478851 and 6 more]; USP25 (IntAct) [PMID 35914814]; UTP14A (BioGRID) [PMID 29395067]; VCAM1 (IntAct/BioGRID) [PMID 19738201, 22623428]; VIM (BioGRID) [PMID 23084401]; VRTN (IntAct/BioGRID) [PMID 32296183]; VTI1B (IntAct/BioGRID) [PMID 26186194, 28514442]; WDR18 (BioGRID) [PMID 22939629]; WDR36 (BioGRID) [PMID 29395067]; WDR5 (BioGRID) [PMID 33022573]; WDR76 (BioGRID) [PMID 27248496, 31353912]; WDR77 (BioGRID) [PMID 23084401]; WIPF2 (BioGRID) [PMID 22939629]; WRN (BioGRID) [PMID 29395067]; WWOX (BioGRID) [PMID 24550385].
EIF4A3 interacts with WWP1 (BioGRID) [PMID 35264565]; WWP2 (BioGRID) [PMID 25071155, 31048545]; XAB2 (IntAct/BioGRID) [PMID 23084401, 28502770]; YBX1 (IntAct/BioGRID) [PMID 23084401, 25497084]; YBX3 (IntAct/BioGRID) [PMID 23084401]; YTHDC1 (IntAct/BioGRID) [PMID 23084401]; YWHAE (BioGRID) [PMID 23472066]; YWHAG (IntAct) [PMID 15324660]; YWHAQ (IntAct/BioGRID/HPRD) [PMID 15324660]; YWHAZ (IntAct) [PMID 15324660]; ZBTB7A (BioGRID) [PMID 26446488]; ZC3H11A (IntAct) [PMID 23084401]; ZC3H13 (IntAct/BioGRID) [PMID 23084401]; ZC3H14 (IntAct/BioGRID) [PMID 23084401, 29395067]; ZC3H18 (IntAct/BioGRID) [PMID 29298432]; ZNF335 (IntAct) [PMID 19131338]; ZNF451 (BioGRID) [PMID 29395067]; ZNF629 (BioGRID) [PMID 29395067]; ZRANB1 (BioGRID) [PMID 35944360]; ZXDB (IntAct/BioGRID) [PMID 32296183].
EIF4A3 is in a complex with ACIN1 (CORUM) [PMID 12226669]; ALYREF (CORUM) [PMID 1473001, 11991638, 12226669]; AQR (CORUM) [PMID 11991638, 12226669]; BCAS2 (CORUM) [PMID 12226669]; BUD13 (CORUM) [PMID 12226669]; BUD31 (CORUM) [PMID 12226669]; CACTIN (CORUM) [PMID 11991638, 12226669]; CASC3 (IntAct/CORUM) [PMID 11532962, 14681455, 16209946, 16314458, 16797590, 16923391 and 3 more]; CD2BP2 (CORUM) [PMID 12226669]; CDC40 (CORUM) [PMID 11991638, 12226669]; CDC5L (CORUM) [PMID 11991638, 12226669]; CDK12 (CORUM) [PMID 12226669]; CFAP20 (CORUM) [PMID 12226669]; CIRBP (CORUM) [PMID 12226669]; CPSF6 (CORUM) [PMID 12226669]; CRNKL1 (CORUM) [PMID 11991638, 12226669]; CTIF (CORUM) [PMID 19648179]; CTNNBL1 (CORUM) [PMID 12226669]; CWC15 (CORUM) [PMID 11991638, 12226669]; CWC22 (CORUM) [PMID 11991638, 12226669]; CWC27 (CORUM) [PMID 11991638]; DDX17 (CORUM) [PMID 12226669]; DDX23 (CORUM) [PMID 11991638, 12226669]; DDX39B (CORUM) [PMID 1473001, 12226669]; DDX3X (CORUM) [PMID 12226669].
EIF4A3 is in a complex with DDX41 (CORUM) [PMID 11991638, 12226669]; DDX46 (CORUM) [PMID 12226669]; DDX5 (CORUM) [PMID 11991638, 12226669]; DHX15 (CORUM) [PMID 12226669]; DHX16 (CORUM) [PMID 12226669]; DHX35 (CORUM) [PMID 11991638]; DHX38 (CORUM) [PMID 11991638, 12226669]; DHX8 (CORUM) [PMID 11991638, 12226669]; DHX9 (CORUM) [PMID 12226669]; DNAJC8 (CORUM) [PMID 12226669]; EFTUD2 (CORUM) [PMID 11991638, 12226669]; EIF3B (CORUM) [PMID 19648179]; ESS2 (CORUM) [PMID 11991638, 12226669]; FRG1 (CORUM) [PMID 11991638]; GPATCH1 (CORUM) [PMID 11991638]; HNRNPA1 (CORUM) [PMID 11991638]; HNRNPA2B1 (CORUM) [PMID 11991638]; HNRNPA3 (CORUM) [PMID 11991638]; HNRNPC (CORUM) [PMID 11991638]; HNRNPF (CORUM) [PMID 11991638]; HNRNPH1 (CORUM) [PMID 11991638]; HNRNPK (CORUM) [PMID 11991638]; HNRNPM (CORUM) [PMID 11991638]; HNRNPR (CORUM) [PMID 11991638]; HNRNPU (CORUM) [PMID 11991638].
EIF4A3 is in a complex with HTATSF1 (CORUM) [PMID 12226669]; IGF2BP3 (CORUM) [PMID 12226669]; IK (CORUM) [PMID 12226669]; ISY1 (CORUM) [PMID 11991638, 12226669]; LSM2 (CORUM) [PMID 11991638, 12226669]; LSM3 (CORUM) [PMID 11991638, 12226669]; LSM4 (CORUM) [PMID 12226669]; LSM6 (CORUM) [PMID 12226669]; LSM7 (CORUM) [PMID 12226669]; LUC7L3 (CORUM) [PMID 12226669]; MAGOH (IntAct/CORUM) [PMID 1473001, 11532962, 11991638, 12226669, 14681455, 16209946 and 7 more]; MAGOHB (IntAct) [PMID 11532962, 14681455, 16923391, 18164611, 19478851, 21289489]; MFAP1 (CORUM) [PMID 12226669]; MOV10 (CORUM) [PMID 12226669]; MTREX (CORUM) [PMID 11991638, 12226669]; NCBP1 (CORUM) [PMID 12226669, 19648179]; NCBP2 (CORUM) [PMID 12226669, 19648179]; NUDT21 (CORUM) [PMID 12226669]; PABPC1 (CORUM) [PMID 11991638, 12226669]; PAXBP1 (CORUM) [PMID 12226669]; PLRG1 (CORUM) [PMID 11991638, 12226669]; PNN (CORUM) [PMID 11991638]; PPIE (CORUM) [PMID 11991638, 12226669]; PPIH (CORUM) [PMID 12226669]; PPIL1 (CORUM) [PMID 11991638, 12226669].
EIF4A3 is in a complex with PPIL2 (CORUM) [PMID 12226669]; PPIL3 (CORUM) [PMID 11991638, 12226669]; PPM1G (CORUM) [PMID 12226669]; PPWD1 (CORUM) [PMID 11991638, 12226669]; PRP4K (CORUM) [PMID 11991638, 12226669]; PRPF18 (CORUM) [PMID 12226669]; PRPF19 (CORUM) [PMID 11991638, 12226669]; PRPF3 (CORUM) [PMID 12226669]; PRPF31 (CORUM) [PMID 12226669]; PRPF4 (CORUM) [PMID 12226669]; PRPF40A (CORUM) [PMID 12226669]; PRPF6 (CORUM) [PMID 11991638, 12226669]; PRPF8 (CORUM) [PMID 11991638, 12226669]; PUF60 (CORUM) [PMID 12226669]; PYM1 (CORUM) [PMID 16209946]; RALY (CORUM) [PMID 11991638]; RBM15 (CORUM) [PMID 12226669]; RBM17 (CORUM) [PMID 12226669]; RBM22 (CORUM) [PMID 11991638, 12226669]; RBM25 (CORUM) [PMID 12226669]; RBM39 (CORUM) [PMID 12226669]; RBM8A (IntAct/CORUM) [PMID 1473001, 11532962, 11991638, 12226669, 14681455, 16209946 and 7 more]; RBMX (CORUM) [PMID 11991638]; RNPS1 (CORUM) [PMID 1473001, 12226669]; SART1 (CORUM) [PMID 11991638, 12226669].
EIF4A3 is in a complex with SF1 (CORUM) [PMID 12226669]; SF3A1 (CORUM) [PMID 11991638, 12226669]; SF3A2 (CORUM) [PMID 11991638, 12226669]; SF3A3 (CORUM) [PMID 11991638, 12226669]; SF3B1 (CORUM) [PMID 11991638, 12226669]; SF3B2 (CORUM) [PMID 11991638, 12226669]; SF3B3 (CORUM) [PMID 11991638, 12226669]; SF3B4 (CORUM) [PMID 12226669]; SF3B6 (CORUM) [PMID 12226669]; SLU7 (CORUM) [PMID 11991638, 12226669]; SMG1 (CORUM) [PMID 16452507]; SMNDC1 (CORUM) [PMID 12226669]; SMU1 (CORUM) [PMID 12226669]; SNRNP200 (CORUM) [PMID 11991638, 12226669]; SNRNP27 (CORUM) [PMID 12226669]; SNRNP40 (CORUM) [PMID 11991638, 12226669]; SNRNP70 (CORUM) [PMID 12226669]; SNRPA (CORUM) [PMID 12226669]; SNRPA1 (CORUM) [PMID 11991638, 12226669]; SNRPB (CORUM) [PMID 11991638, 12226669]; SNRPB2 (CORUM) [PMID 11991638, 12226669]; SNRPC (CORUM) [PMID 12226669]; SNRPD1 (CORUM) [PMID 11991638, 12226669]; SNRPD2 (CORUM) [PMID 11991638, 12226669]; SNRPD3 (CORUM) [PMID 11991638, 12226669].
EIF4A3 is in a complex with SNRPE (CORUM) [PMID 11991638, 12226669]; SNRPF (CORUM) [PMID 11991638, 12226669]; SNRPG (CORUM) [PMID 11991638, 12226669]; SNU13 (CORUM) [PMID 12226669]; SNW1 (CORUM) [PMID 11991638, 12226669]; SPEN (CORUM) [PMID 12226669]; SRRM1 (CORUM) [PMID 1473001, 11991638, 12226669]; SRRM2 (CORUM) [PMID 11991638, 12226669]; SRRT (CORUM) [PMID 12226669]; SRSF1 (CORUM) [PMID 11991638, 12226669]; SRSF11 (CORUM) [PMID 12226669]; SRSF2 (CORUM) [PMID 12226669]; SRSF3 (CORUM) [PMID 12226669]; SRSF4 (CORUM) [PMID 12226669]; SRSF5 (CORUM) [PMID 12226669]; SRSF6 (CORUM) [PMID 12226669]; SRSF7 (CORUM) [PMID 12226669]; SRSF9 (CORUM) [PMID 12226669]; SYF2 (CORUM) [PMID 11991638, 12226669]; SYNCRIP (CORUM) [PMID 11991638]; TCERG1 (CORUM) [PMID 12226669]; TFIP11 (CORUM) [PMID 11991638, 12226669]; THOC1 (CORUM) [PMID 12226669]; THOC2 (CORUM) [PMID 12226669]; THOC3 (CORUM) [PMID 12226669].
EIF4A3 is in a complex with THOC5 (CORUM) [PMID 12226669]; THOC6 (CORUM) [PMID 12226669]; THOC7 (CORUM) [PMID 12226669]; TRA2B (CORUM) [PMID 12226669]; TRIR (CORUM) [PMID 12226669]; TXNL4A (CORUM) [PMID 12226669]; U2AF1 (CORUM) [PMID 11991638, 12226669]; U2AF2 (CORUM) [PMID 12226669]; U2SURP (CORUM) [PMID 12226669]; UPF2 (CORUM) [PMID 16452507]; UPF3B (CORUM) [PMID 1473001, 16452507, 19648179]; USP39 (CORUM) [PMID 12226669]; VIRMA (CORUM) [PMID 12226669]; WBP11 (CORUM) [PMID 12226669]; WDR83 (CORUM) [PMID 11991638]; WTAP (CORUM) [PMID 12226669]; XAB2 (CORUM) [PMID 11991638, 12226669]; ZCCHC8 (CORUM) [PMID 11991638]; ZNF207 (CORUM) [PMID 12226669].